Organism: Mus musculus
Source: miEAA, miRTarBase mature

microRNAs (7):
mmu-miR-129-1-3p, mmu-miR-129-2-3p, mmu-miR-1896, mmu-miR-3064-5p, mmu-miR-3085-3p, mmu-miR-3087-3p, mmu-miR-3470a

microRNA set: Eef2kmt
